# MP_PHOTORECEPTOR_OUTER_SEGMENT_DEGENERATION

Organism: Mus musculus
Source: MSigDB 2026.2.Mm, Mammalian Phenotype Ontology

retrogressive pathologic change in the photoreceptor region that is rich in the visual pigment rhodopsin

Members (29):
Abca4, Asic3, Bbs10, Bbs12, Bbs7, Cep290, Clcn3, Cnga1, Cnga3, Crb1, Fam151b, Fscn2, Ldlr, Lztfl1, Mertk, Ndp, Nmnat1, Nphp1, Pcare, Pde6g, Pnpla2, Prom1, Reep6, Rpe65, Sdccag8,
Slc4a7, Tmem138, Tub, Tulp1

Exact source: MP:0008584
